Organism: Homo sapiens
Source: ChEA3 tissue library, circulatory
Content: genes co-expressed with the factor in samples of this tissue

Co-expressed genes (300):
CBLN1, RP11-266L9.1, NIFKP8, NANOGNBP3, ITGB7, CD40LG, RPS14P8, CXCR3, ASTE1, GMPSP1, ADCYAP1, APOC4-APOC2, TUBB3P1, RP11-58A11.2, RP11-23J18.1, HSPE1P5, TNFSF8, SPNS3, AKR1D1, TRAJ22, CFHR1, HLA-DRB8, LRRC63, ST14, APOC2,
CLIC4P1, PRG2, SIT1, LGALS2, GTF2IRD1P1, JAKMIP2, PLAUR, MED15P9, TXNP1, IFNG, PGA3, ALOX5AP, TRGC2, IMMP2L, CXCL3, TRAPPC2B, EID3, TRAC, RP11-569A2.2, RPL21P32, RP11-419L20.2, CCRL2, RP11-183C12.1, TRGV10, FGR,
SPINK1, EOMES, TMIGD2, BEND2, TAGAP, RP11-402J7.2, TIGIT, AC009302.2, RPS15AP38, RP11-166B2.1, C10orf143, CMA1, PLEK, MRPS21P2, RP11-606M12.1, KRT18P46, APOC1P1, TRAV23DV6, RPEP5, MTCO1P4, TBXT, FCAMR, BHLHE22, AC131056.6, TRBV6-2,
OR7A1P, KMO, HLA-DRB3, MTCO2P4, ADAM30, KRTAP4-2, PTTG2, SNRPGP20, RP11-12K11.1, RP11-278L15.3, GRP, AC104306.4, RP11-96F8.1, MFSD6L, RP11-64C12.7, TMEM176B, RP3-468K18.5, CH17-219N22.1, MTND6P18, HLA-DRB2, PAGE5, KLRF1, CAMP, CYCSP48, WDR95P,
RP11-5P18.1, RP11-200A13.1, AC008834.2, SEPTIN7P9, RHOQP3, TRGV1, RP11-568J23.7, CTD-2060F24.1, TMEM95, RP11-163O19.10, APOBEC3H, PRSS2, RP11-505O17.1, RP11-866E20.1, RP11-297K7.1, CRYGA, IRF8, FTLP15, RP3-468K18.7, OR51E1, CCR7, SIGLEC12, NINJ1, RP11-134F2.7, TRBV3-2,
IL4, DAO, HLA-DRB1, GFRA4, CMC1, RP11-471L13.3, MTND6P32, CYCSP17, HLA-DRB5, CH17-472G23.2, RARRES2P5, RP1-169I5.4, RP11-481K16.2, RPS27P5, SRIP1, SPTLC1P2, TRGJ1, TRGJ2, ZNF600, RNASE2, BCRP3, LILRA4, BATF3, MTND6P15, HSPD1P6,
RP4-612C19.1, UBBP3, FTLP8, RP11-802O23.4, TEX12, IL2RB, FAM153A, EGFL6, MTND6P9, RP11-252I14.1, SPACA5, TSLP, RP11-1217F2.17, CXCL2, IL19, RARRES2P3, CXCL8, UBASH3A, RPL29P25, ALK, MRNIP, MRPS10P1, GABRR1, NLRP3, VN2R17P,
ELOCP18, CCL20, PSPHP1, GRHL1, PDCD1, PSTK, DDO, AP000687.1, TBX19, CCL17, RP11-3J10.7, PRF1, TRBV9, LTA, CSF2, CTD-2182N23.1, RP11-631M6.2, CYP7A1, FTH1P2, CTD-2218K11.3, IL2RG, HEATR9, AC018693.5, SH2D1A, NAMPTP1,
ERICH1, LSM3P3, FABP5P12, SLC28A3, GGTA1P, CCL3L3, PIK3R5, ZFAND2A, KBTBD8, TDP2, RP11-1084A12.1, RP11-262M14.2, RP11-665E10.1, RP11-49G2.4, SERPINE3, RPL36AL, MEIKIN, ZNF90P2, RP13-580B18.1, RP11-404F10.6, MPIG6B, RP11-255I10.1, DNASE2B, GPR171, CES1P2,
TRAJ49, AC072061.2, RP11-848P1.9, CST7, AC079199.2, RP4-570O12.2, TRAT1, TMEM52B, MTND1P23, MRPL32, TNFAIP6, SLAMF7, MT1P3, ZRSR2, RP11-240G22.1, PRKCQ, MATK, IL1RN, CTSG, MUSTN1, RP13-483F6.2, RP11-157G21.2, RP5-1053E7.2, ECRG4, PTENP1,
CLEC4A, RP11-249C24.12, DDX10P1, RP11-439K3.4, RP11-34P1.2, RP5-892F13.2, G0S2, CDH18, MRPS31P4, SLC22A1, SNRPCP14, TRBC1, HLA-DRB6, GTSF1, HMGB1P18, FTH1P11, RP11-237P21.1, HLA-DRA, RPS8P6, PPIAP20, RP11-288H12.3, ELOC, NDUFB4P9, RPS23P8, TIMM8BP2,
AC104843.4, EDARADD, CPVL, MAP4K1, ZNF14, AQP9, HCAR3, RP11-91I11.1, SELENOK, CRADD, DUSP2, ADA, CCL3, MMP7, CCDC152, RPL35P9, TMPRSS11BNL, RBM48, CTD-2583A14.1, RP11-569D9.5, TRAJ47, DNAI2, ABCB5, RP11-331G2.6, KRT10

Transcription factor: ETV3L (ETS variant transcription factor 3 like)
